Organism: Homo sapiens
Source: DISEASES (Jensen lab), knowledge channel; confidence from 1 to 5

Genes annotated directly (1):
- TXNL4A (thioredoxin like 4A): confidence 5, MedlinePlus

Term: Burn-McKeown syndrome
A syndrome that is characterized by bilateral choanal atresia, cranio-facial dysmorphism, hearing loss, heart abnormalities, and short stature.
Identifier: DOID:0080695
Synonyms: bilateral choanal atresia, cardiac defects, deafness, and dysmorphic appearance; BMKS; choanal atresia - deafness - cardiac defects - dysmorphism syndrome; CHOANAL ATRESIA-HEARING LOSS-CARDIAC DEFECTS-CRANIOFACIAL DYSMORPHISM SYNDROME; TXNL4A-RELATED CONDITION
Parent terms: is a syndrome; is a Oculootofacial Dysplasia; is a Facies; is a Deafness; is a choanal atresia
